Organism: Homo sapiens
Source: GTRD 20.06 (part 1 of 4)
Method: at least one ChIP-seq meta-cluster of the factor in the promoter, -1000 to +100 bp from the transcription start site

Bound genes (9326):
AUH, TK2, AP3S1, ZNF200, DBI, CCAR1, ANKRD24, ABL2, ITGB4, RPL23AP82, EFTUD2, AC015802.5, COSMOC, CCDC88A, ADGRG6, GPALPP1, SLC35B2, RNA5SP477, PODXL2, CDHR3, BLTP1, LRP10, TCAM1P, EIF3J, PRPF38B,
LGALSL, ZNF146, ENSG00000280050, USP54, TPST1, NUP42, RXRB, ENSG00000270435, STK3, ENKD1, LINC01399, DAPK3, CLCN4, ENSG00000234571, SNX12, MZT2A, PCCB, ERCC6L, AL354811.1, SLC43A1, HSPD1, DNAH11, IGF2BP3, DHDH, TMEM37,
STX17, TIGD4, TKFC, METTL5, NARF-AS2, ASAH1, CCDC126, OS9, ENSG00000263307, BEND6, ABL1, ENSG00000196605, OLFML2B, AK6, PPM1J, DYNLRB1, REV1, CD2BP2, DNPEP-AS1, RNA5SP146, ENSG00000276470, BRD3, NFS1, ZNF114, LYPLA1,
CENPA, NPLOC4, DHX16, SUGP1, SLC39A4, REL, NHLRC1, ENSG00000264070, DENND4C, ENSG00000257155, DNAJC25-GNG10, ENSG00000145979, CRY1, GPLD1, TRPC4AP, RN7SL429P, ASB7, SHF, NRBP1, ZNF648, TZMP1, KIF23-AS1, LDHA, SEPTIN8, HES1,
ZKSCAN1, AL512288.1, CFAP418, SMAD7, APPL2, NOMO1, SNURF, PAG1, RNVU1-2A, ZIC5, ITFG2, ZNF219, ATP5PD, MAPKAP1, ZNF341, ENSG00000186854, GMPPB, MIPEP, PRKD3-DT, NBEA, FAM227B, CPSF3, ATF7-NPFF, LINC02256, SLTM,
AEN, ENSG00000258633, BMF, AC118755.2, TTLL13, DEK, THTPA, TTC28-AS1, TSFM, IER3, ATG3, GPCPD1, CBR3-AS1, ENSG00000279212, GPBP1L1, ENSG00000235586, PPT1, CHID1, PAQR9-AS1, GSR, MXRA8, LINC01271, H2AZ1, SLC17A5, PPM1G,
DAZAP2, ENSG00000223635, ZFPM1, TBCK, ENSG00000203546, RABIF, MCRIP1, FLNA, ING5, TJP3, BAIAP2, IQCB1, LOC124904695, TMEM220-AS1, TRUB2, EEA1, CIT, PPP1R14B, NRG1, LINC01972, NAMPT-AS1, MRPS24, NOL11, ANAPC10, IER2,
CLPSL2, YWHAQ, EIF3H, ZNF383, SMG1P3, KLHL17, UGGT1, UBE3D, SLC39A7, LYRM9, TCEAL1, LRRC9, AP001107.3, CDC42BPB, TRMT1, HM13-IT1, SLF1, SGO1, PCNX4, PDE4D, SNRPD2, EIF4A2, ENSG00000280671, SPOUT1, ENSG00000215447,
KAT8, LFNG, POM121, GCLM, SYNJ2BP-COX16, CHD4, SAV1, HSPE1-MOB4, METTL16, ZBTB25, KDM2A, LBR, MFNG, AC142472.1, C5orf15, FAM76B, ENSG00000234688, CCDC7, TACC1, NUP98, ENSG00000247324, AFF1, STK38L, ZNF425, AHCYL2,
ENSG00000243766, ENSG00000248275, ENSG00000272921, ENSG00000229672, MST1, ENSG00000270299, CRYZL2P, ZBTB14, PEX39, LRFN2, RPS27, ENSG00000244573, CDC27, PLS3, LOC122526780, AC007731.3, VWA8, MIR4479, ENSG00000226239, ZNF296, FCSK, LINC02275, ENSG00000271443, WWOX-AS2, EAPP,
CLHC1, DUS1L, NRIP1, RBBP9, C21orf91, RAB32, CCP110, DMAP1, ENSG00000273998, PDE5A, HLA-B, GASK1B-AS1, MIR193BHG, MAML2, KCNIP2, ZNHIT3, TGFBR3L, TARS3, CDK12, LINC00957, FOXK2, MIR4522, GLTC1, SUB1, ELAC1,
CUEDC1, BHMT2, RRAGD, BBC3, NNMT, CEBPB-AS1, PKP2, TTC14, AFAP1L1, AC116025.2, NDRG3, LOC124904411, GUK1, DDX18, ENSG00000257433, TRIM41, STYXL1, RNVU1-31, ENSG00000272721, LRFN3, RGS20, DSP, ENSG00000255966, EPN1, RPL37,
CDK2AP1, ZNF30, FRS3, CLASP2, JUP, CEMP1, TTC36-AS1, MIR1258, GATA6, TNFAIP8, SAXO1, TRIM67, PDE4DIPP6, SMG1, PDE11A, FOSL2, ATP6V0A1, DNAAF19, ENSG00000260735, ENSG00000245768, ITGA9-AS1, ACP1, VTI1B, DSCC1, SOAT2,
ZSCAN12, MMUT, GPAA1, POLR3D, RNF103-CHMP3, TRIM27, SF3B6, LDAF1, LMNA, VEPH1, HSD17B11, ENSG00000263884, FPGS, FBLN7, SLC15A4, VAMP1, ENSG00000277072, AC233280.1, SRSF4, PPP4R1, ENSG00000256377, AC009403.2, ZNF528, AC097639.1, RTEL1,
BEND3, PSMD8, C1orf105, AP001160.2, ENSG00000234535, OLFML3, SMAD4, LINC-PINT, RNF4, MIR3912, MIR320A, GRHL1, GOLM2, CHD7, ENSG00000273179, CALB2, LOC127814295, PDZD9, C2orf42, SHTN1, BARHL1, DENND6B, MTMR10, AC106739.1, CENPV,
TMEM123, MIR7153, PCYOX1, RAPGEF3, LINC00607, SMOX, AL109811.4, KMT5B, DNAJC10, CYRIB, GFOD2, KIAA1755, RNF207, KCNC1, RHOB, WDR90, FBXL6, RPS6KA3, ZDHHC8, HEXIM1, GADD45GIP1, RPL13P5, USP34, INTS2, AC092279.1,
SPATA41, ENSG00000156273, LINC02611, SOCS2, LINC02280, ZBED8L, PDK2, ENSG00000236352, HSPA1A, ARMC1, ABLIM2, NEAT1, MCM9, FAM120C, SNRPA1-DT, COPS9, RAB27B, MIR3185, GALNT1, LOC105370061, WDR87, ENSG00000281010, TPCN1, SLC27A2, ENSG00000260173,
NR1H3, SEPTIN10, PRMT5-DT, ZFP1, FBF1, SDF4, PIN1, RHPN2, RAP1GAP, LPGAT1, CFAP210, CHEK1, ZBTB49, RBM45, BPTF, TVP23C-CDRT4, TAF13, LOC124904154, LRP1, ENSG00000261002, SREK1IP1, FASTK, MTO1, ENSG00000116957, KLF16,
AL132711.1, RABEP2, FGF11, S1PR5, ENSG00000269054, ATR, ENSG00000260657, PPCDC, B3GNT8, TSKU-AS1, EMC8, ENSG00000279799, CNOT2, RPL36, AP2A2, TSPAN7, SMARCAD1-DT, SORD2P, FDXACB1, GPHRB, EML6, PKN1, PCBP1, JPT1, CSRNP2,
MRPL40, RUSF1, CDK17, PLIN5, TMEM123-DT, SLC71A3P, NAPEPLD, POLDIP3, GINS3, NACC2, DLG1-AS1, PARD3B, HLX, MRI1, ENSG00000266575, REG4, ENSG00000251445, COX7C, ETV5, GLI1, TOX-DT, LOC101929488, NME1-NME2, RAB5B, ENSG00000215158,
HNRNPH1, AVL9, NIN, CAMTA2, TLN1, ENSG00000235021, VPS25, ZNF518A, GLIPR1L2, AVIL, AC134349.1, RAB3B, COPS4, NFE2L2, ENSG00000223473, AP3S2, ETAA1, TBL1X, ENSG00000252139, PSMG3, CACNG2, ANO10, EDN1, UNC80, ENSG00000242073,
NUDT8, ENSG00000197912, AC007601.2, PMS2CL, OGDHL, MCMDC2, LOC101927609, ENSG00000255198, NEMP2-DT, TMEM169, LINC02777, ST3GAL3, DPF1, POLR2J4, SMARCD1, RBMS1, RNF220, CYP2F1, AC006483.2, MAPK11, REXO2, FAM120AOS, TFE3, GTF3A, ENSG00000169093,
AL356309.1, OSBP2, CCT6P3, ENSG00000234233, PDCD11, VNN3P, ZNF8, TIPE1, PKD1L2, FANCI, TBC1D15, AL356488.2, ZBTB12, SUPT4H1, KLRG1, ENSG00000232874, AP006287.2, SCAMP1, TRAM1L1, LINC02863, NCAPD3, RNF168, MIEN1, ZSCAN30, ENSG00000280178,
SMG6, ZSCAN16-AS1, PACRGL, PRKCH, RIPK4, ENSG00000273154, HECTD4, FSIP2, CNBD2, RHEB, AC091965.1, ZER1, APBA3, CLCC1, MRPS6, ALKBH3, MPC1, CIMIP6, KLHL22, UBE2J1, ITGB1BP1, ZDHHC1, ERGIC1, PHF23, TP53TG1,
PLXNA2, CDR2, KAT14, KIF20A, CHMP6, ETV6, PTPRS, ENSG00000235910, KIF22, HIP1, E2F2, AHNAK, PELP1, BNIP2, CPSF1, CCDC112, AC093512.1, KRT23, TOMM40, CTSD, SLC26A8, CGRRF1, INTS1, CACUL1, TMEM161B,
UBA1, LINC00933, DNAJC18, PTPRA, ITGB1-DT, GINS4, ABCB10, ENSG00000253633, AP3D1, CTSH, PTBP3, LIMS1, LIME1, UTP11, TXNRD2, SLC22A31, ENSG00000227790, SATB1, LINC01547, ENSG00000256632, FHL2, MFN2, CREB3, AL157813.1, G6PC3,
AC108868.2, GNAS, ENSG00000257252, TCERG1, SEC24A, CNEP1R1, OBSCN-AS1, RARA, FAM47E-STBD1, ZNF703, EVA1B, RPS21-DT, SAP30, NTAQ1, ELOA-AS1, CLDN15, MGMT, THAP5, MRPS15, PIGA, AC004839.2, STRN3, LOC124907725, PELI1, PNKP,
IFT88, AC242426.3, MT1M, TOR1AIP1, ENSG00000213204, ZNF695, ENSG00000268643, TTTY14, AP4M1, ANKRD36C, KCNH6, COX7A2L, CTBS, IL18R1, CEDORA, SCAP, TSC22D4, GPR158, BMP4, SLC41A3, SDR42E2, ORC5, GCC2-AS1, RBM25, UBL7,
AC025766.1, CDKN2C, APC, KRT18, KBTBD11-OT1, ENSG00000267002, HPS3, FAM219B, COXFA4L3, UBE2D3, ENSG00000276386, CCDC90B, AC074044.1, RTRAF, LOC124904072, AL137856.1, ENSG00000223349, STXBP5, ADPRS, ATMIN, OIP5-AS1, PMPCB, PPP5C, AC016405.2, ANKRD17-DT,
ENSG00000258999, PSMB1, RNF141, MDP1, NLRX1, SMNDC1, RNF144B, AL450267.1, DESI2, CYGB, OGFOD2, DELE1, AC254633.1, HSD17B14, ACY1, SPTSSA, ENSG00000246250, MED22, PROC, BAP1, MIF4GD, PRRT2, MTX3, CSRNP1, AC004803.1,
FBXO17, LRP4-AS1, TMEM68, STAT3, NDE1, TLE1, XKR9, ZCRB1, PEBP4, EP400P1, SPOCK1, ENSG00000250061, PRSS35, MROH8, DDX6, DNAJC11, TRPM4, SNX15, SQSTM1, SERTAD1, SKA1, RASGRF2, ZNF605, COQ8B, MAHAC,
RBBP6, TLN2, AP5Z1, MARCHF8, VAMP4, ENSG00000258311, SNX6, ENSG00000236153, LRRC28, FNIP2, AL354892.1, CFLAR, AC016257.1, FER, ARL5A, ENSG00000260778, DENND1A, GK5, PDLIM5, AC120498.9, GRIN1, NOG, SOCS7, RPUSD4, FAM86B2-DT,
BEX3, SEL1L2, FBXO38, TMEM248, ENSG00000273432, PRDX1, LIFR, ENSG00000279641, ISG20L2, DPY19L3, RB1, PLEKHG6, PRMT7, ACTN4, NCOR2, ENSG00000231856, WDR27, CBFB, ENSG00000276302, LOC105369147, TPD52, SLAIN2, ENSG00000225806, EOLA1-DT, EFCAB14,
SCN3B, MIR9-1HG, NELFA, SRRT, FABP5P3, CCDC110, DMGDH, SSTR5, CASTOR3P, RNVU1-2, NEDD9, ZBTB45, SNAPC2, CCDC142, PRICKLE1, LCORL, KLHL25, JOSD2, MAN1B1, SRSF6, TRIM28, ARHGAP22, IDH1, SNORD95, SLC37A2,
ENSG00000258186, PAK2, RBIS, ENSG00000273571, ENSG00000280022, WFDC3, ENSG00000224505, NOL7, CCAR2, XRCC5, TEX264, PDE6D, LOC101929609, ILDR2, EXOSC9, CAMK1, TM9SF1, ENSG00000267239, TTC21A, R3HDM2, TBC1D1, JRK, THUMPD3-AS1, DCUN1D5, SOX9,
MTOR, PIGO, AL008718.2, GRIK4, SYNJ2BP, NACA, ENSG00000263063, RPS6KA5, LOC124900322, CRYZL1, GLMN, SLC6A6, ZNF511-PRAP1, ZNF507, TTC8, NEFM, LOC100288637, TNIP2, CISH, C8B, PRDM10-DT, TAFAZZIN, AP000347.2, PCLAF, UNC13A,
AC211476.2, CTR9, FOXP4-AS1, WDR38, SMIM14, PKIG, AL034428.1, SUPT20H, CCDC40, TSG101, ADGRB3, AFF4-DT, PRR14L, RPL24, TMEM39B, SH3BGR, JAGN1, HIKESHI, EMC6, SBF2, CHFR, ULK4, TLE4, VAC14, IFNGR1,
ZNF236, MCM7, BNIP1, ENSG00000273047, RNASEH2B, TMEM87A, SERTAD3, RGS10, HDAC1, PAXIP1, KICS2, ARID3A, STON2, PEG10, BTG2-DT, POLR2F, CAPN1-AS1, ERMP1, AKR1C1, RAB39A, AGPAT3, PUM2, ZBTB10, MBP, ARHGEF12,
LASP1, XPOT, TBC1D4, RIOK2, RRAD, CYB5R4, SPATA18, MTCL2, INTS9, AC010271.2, BIRC7, MTMR3, ARFGEF3, SLC35E2B, MAPRE2, ZSCAN22, DNM1, TNFSF12, KLK2, KIF9, RC3H1, CPQ, KCNH1, SPATA20, ATP6V1C1,
ENSG00000226435, POLR2E, FBXL18, AL138762.1, DYRK1A, ENSG00000261423, HEMK2, ENSG00000261202, ECPAS, ENSG00000229947, SLC25A21, MRPL48, LOC101927687, ENSG00000281311, HIRA, LEMD3, ENSG00000278013, CSPP1, PRDX4, POLR3B, SYNGAP1, ATAD2, CPNE3, SEL1L, AC005618.1,
SPACA9, MYCBP, TMX1, CPEB4, PCNA, MRPL33, NAIF1, RPS13, ENSG00000261348, PRPF18, ENSG00000260519, RPS17, POU2F2, AC073263.2, AC022613.2, ZNF621, YAP1, TMA7, VPS53, WHR1, PLEKHO1, LOC780529, SH3BP2, ARCN1, SEPTIN2,
NDRG4, SRCIN1, AC008543.5, MEX3D, CCDC69, EXOSC6, SIRAL1, RPP38, ZBTB42, TMEM44, AGA, SCARNA2, PLD3, EEF2KMT, WIZ, ACSF2, POMGNT2, TATDN2, ENSG00000280440, SH2B1, TRIB1, PLEKHA8P1, SGPL1, DNAJB2, BUB3,
DUSP16, SMG7, MRNIP, PRMT2IP, TMEM62, ENSG00000255145, RBCK1, ADGRE3, ASB16, MIR7-3, ITPR1-DT, ZNF566-AS1, MIR6068, ETV4, GPT2, FAM117B, B9D1, STARD6, ALKBH5, NFE2L3, RHBDF1, TMTC3, TLR3, MYO3B-AS1, CDK5RAP2,
ENSG00000278953, SETDB2, ANKRD20A5P, ATXN7L1, TMEM256, H3-3B, EDEM1, TMEM17, RAB37, ITSN2, CERS4, KCNK12, PARD6B, PRKCD, AGBL2, SSR4P1, TBC1D14, PKN2, SLC9A7, LIMA1, VPS13B-DT, ADAMTS19, RNU6ATAC, UBE2Z, ENO1,
SAMD3, CMTR1, H2BC3, CCDC24, SUN1, SLC27A5, ENSG00000270982, TOMM34, CKMT2-AS1, POU4F1, ABHD5, AGL, NGLY1, BICD1, DHFR, ACAP2, AC020910.5, ENSG00000282718, PTDSS1, GTF3C5, ENSG00000213297, ZZZ3, KCNJ10, NCAPG2, SEPSECS,
GAREM2, POT1, NUP54, IFT56, RNU6-1, SLC20A2, IFNAR2, Z93930.2, SLC25A28, ENSG00000176933, RPA1, MRPL17, NGFR, MFSD2A, RBM33, CACNB4, WARS1, NHERF1, SELENOK, AKIP1, COL27A1, TSR3, KRTCAP2, RNF103, VIP,
ANKRD42-DT, H4C4, M6PR, ATG13, ABCA5, NXN, ARHGAP11B-DT, CCNP, EZH2, CDC42SE2, SDC2, ENSG00000260927, ATP6V1A, POFUT3, KIFBP, MED28-DT, HAP1, AC137630.3, CIRBP, VKORC1, BMAL1, TBC1D23, DTNB, PTGR3, ANO3,
LIPT1, TRMT112, DDR1, CCDC22, TTC23L, SAMD8, ENSG00000133961, PGP, TRAM2, PTPMT1, ROMO1, LENG8, MDGA1, LSM14B, YTHDC2, RNF113A, EMID1, NSMAF, DLX6, LNPEP, TRGV3, C2CD4A, CCDC91, RSF1, ENSG00000233203,
CDC37L1, HMGCL, SLC60A2-DT, SIL1, ETNK1-DT, SEZ6L, DNAH2, PFKFB3, VESTAR, FARP2, ZNF839, SLC25A40, ANKRD6, HCFC2, ACAP3, TUBE1, ZFAND2A, SLC23A1, LYPLA2, GPBP1, AL161772.1, IGKV6D-41, TRPC1, DNER, IFT25,
FSAF1, FBXO2, COQ3, EXOC5, PROZ, RPGRIP1L, MRPS30-DT, AKAP8L, NCBP2, MEGF10, AC128709.3, PWWP2B, KCNT1, INTS15, MLF1, NCOA3, NAGLU, PDCD6, CEP70, VANGL1, RPL18P11, SH3GL1, PTPRO, AC128709.1, HLA-E,
RIOK1, RNU2-2, TMPOP2, CPNE2, PCED1A, CCT2, METAP2, KPNA2, SVOP, CNOT9, LINC01780, ERRFI1, ANXA9, SNORA24, SHANK2, GNAI1, ZNF611, KLHL36, ZNF737, ENSG00000253552, MIR4531, DHRS4-AS1, SNTB1, ENSG00000255054, PPP6R2,
COG1, SF3B3, ENSG00000269921, HOXB-AS1, NPIPB2, PTCD3, CCNB1IP1, TSKU, STX10, TRIM35, SHROOM1, ENSG00000181135, PRELID2, DAB2IP, ENSG00000249819, TXNDC15, HMCN1, ENSG00000279609, MFSD11, GIPR, SUN2, ENSG00000259784, KMT2E, MYD88, PMM1,
CC2D2B, AJAP1, TBL1XR1, CEMIP, YTHDC1, AC010547.2, AC126755.3, SMG1P1, POMZP3, NBPF25P, IDI1, FOXN3, ENSG00000267740, GTF3C3, POLR1A, COA8, PABPC1L, ZNF461, ENSG00000279407, LHX3, SNORA74C-1, B9D2, NFKBIZ, APPBP2, NRDE2,
LINC02983, KCNB1, HNRNPUL1, ZNF516-DT, EPS8, ZNF426-DT, GPR107, RPS10, SESN1, NPTX1, SLC35A5, ENSG00000250264, ENSG00000254610, ASXL2, SLC41A2, GGCTP1, MTNAP1, RNU11, ENSG00000255234, AL161756.1, DCK, EIF5B, ELL, NMRAL1, CIAO2A,
ACACB, TMX2-CTNND1, MSX1, PRMT2, ABCG2, TGFBI, TKT, PGD, PLCH1, EMC1, GPR3, AKIRIN1, POPDC1-AS1, PIWIL4, RNU4-1, ENSG00000188850, CMTM8, USP34-DT, CHD1L, GUSBP11, CDYL, CORO2A, RPS19BP1, ZUP1, TRIP11,
CEACAM16-AS1, THEM4, AHRR, LONP1, PDGFB, ENSG00000258881, KDM2B, RNF19B, SMURF1, LPGAT1-AS1, GUSBP2, TFF1, ZNF213, AC024651.2, ENSG00000236816, LTBP3, AP1M2, ANK1, LGR4, TMEM150B, EXOSC4, AP4S1, RNFT1-DT, LOC105374308, YIF1A,
RAI1, SPTLC1, HSF1, LINC00229, CLDN23, ENSG00000272145, AC084018.1, ZFAND3-DT, GPRC5C, ABHD17C, MEIS1, OBSL1, ACTG1P25, HSPA6, MAP4K4, SPTBN1, TBCB, CLOCK, PYURF, COPS8-DT, MSI2, FGFR4, VSIG2, ENSG00000228700, ACTN2,
MOB3B, VPS35L, RPL35A, OLFM2, BIN1, ZBTB41, SIVA1, MTA1, SERP1, SUGT1-DT, EXD1, FUBP1, BCL2L2, AC018653.3, WAPL, ENSG00000272888, MRPS21, CPNE8, MAP4K3-DT, MC5R, SRR, MOAP1, MNMIP1, PPP1CB, BBIP1,
ENSG00000269590, SNAI1, NUDT13, ENSG00000255568, AC012313.9, ENSG00000258957, MRPL11, AC243585.2, PARP4, MSL1, MANBAL, PRPSAP1, HARS2, SLIRP, OTULIN, AC068580.1, PITPNB, FAM168A, DYM, ENSG00000231170, POLH, PTP4A1, PNN, WDR35-DT, STAT1,
CKS2, AC106789.1, ENSG00000203804, HIST1H3C, WHAMM, KANK2, ACER3, NECTIN3, EHD2, MIR4519, PPP1R42, CPSF2, NAPB, TMEM41A, NR2F1-AS1, PKMYT1, CLUH, LRRC41, SIAH1, TRIM52, SOAT1, ATP1B3, BTBD10, ENSG00000267082, ADNP,
NOP53, LAMA2, CREBZF, TOR1B, VHL, SERPINA12, PPM1B, GSDMD, MIR4525, CABYR, ENSG00000273270, USP42, CLTC, UPK2, SPTAN1, ENSG00000267228, BZW2, ACAD9, NSUN5, ALDH1L1, ZNF263, PELI3, AC145207.7, CENPS, PSMD3,
SEZ6, FBRS, ISCA2, PCM1, TMEM45B, SRM, F2R, ISG20, SC5D, PGAP4, GNG7, STK35, ARPC2, MYL12-AS1, MYO18A, HAVCR2, IGLV1-51, UPP1, ZNF646, PYGO2, FBXO11, RGS17, C5orf24, TRIM24, HNF4A-AS1,
TMEM179B, MIR760, HTR5A, ARRDC2, SEC23IP, IKZF5, RGL2, SYN1, TRAPPC9, LINC00685, CHST8, LRGUK, ENSG00000270604, RMND1, PLEKHJ1, C11orf58, LCAT, ASCC3, MYCBP2-AS1, PRDM4, SPRED1, AL356652.1, MIR548AW, SERPINB9, LAMP1,
DDX56, LYNX1, NUDT5, CLSTN3, SPATS2L, DNAAF4-CCPG1, DNLZ, UBXN2A, LEFTY1, ENSG00000198211, BMS1P4, MLXIPL, CABLES1, TMEM128, C14orf119, ENSG00000268400, NMD3, GRAMD2B, KLHL24, SNHG5, AP2M1, ZNF821, ISCU, AKTIP, LRR1,
PLEKHM1, RHPN1, PI4KA, BIRC2, FBXO44, ENSG00000278966, CDC42SE1, VTRNA1-2, TVP23C, TM6SF2, HEATR5A, APBB2, OTX1, ZBTB21, LYRM2, ALG10, TMCO1, MIR3692, PFKFB3-AS1, MRPS35, TMEM120B, HSDL2, ANKS1A, CAMLG, ANKRD54,
LINC01276, HOMER3, RNF139-DT, TTL, SNORD118, AL450992.1, GCN1, CHIC2, MAT2A, NOP10, TENM3, SRP72, SLC49A4, RPS15, PIGC, RN7SL45P, ZKSCAN7, TOP3B, DLL4, OPN3, RASAL2-AS1, COQ5, NPRL2, AC128687.2, BICRA-AS2,
ST20, KCNQ1OT1, NCK1, ENSG00000233246, PIP5K1B, NUDCD2, CASP10, ENSG00000216775, TRIM32, SP3, SRSF8, LYVE1, PLEC, HNRNPR, SHLD3, ENSG00000227953, LMO4, DYNC2I2, NDOR1, DPP8, SYNRG, A2M-AS1, ENSG00000255254, GTF2A1, FBXO45,
ENSG00000268107, NDUFS8, MATN3, CENPC, ENSG00000184012, VRK1, FRY, WDR36, TLE3, INTS10, RASSF6, UFD1-AS1, DHX37, H2AZ2-DT, NSMCE3, ENTPD1-AS1, DDIT3, AP002433.1, AP000769.2, SKIC8, ZDHHC20, TRBV5-3, SAR1B, TSPAN15, LY6D,
GNAL, BCL6, HOXC9, MIA2, AGAP1, AC051619.7, NDUFB1, MTTP, TPH2, TIMM50, MED12L, RALGDS, ZNRD2, FAM151B-DT, TPRKB, ENSG00000268364, USP53, AL807757.2, TUBGCP6, U2SURP, DDX31, ARHGEF11, IQGAP2, PWWP2A, AC008572.1,
NOC3L, BSCL2, LINC01285, POLD3, ZNF598, IFT74, RNU6-57P, FRG1HP, NPAT, GPX1, TRA2B, APMAP, PIMREG, ENTPD2, BRF1, AGAP3, EEPD1, PARG, RHBG, MARCHF2, CNPPD1, MIR5708, CCN1, LINC03146, FRG1,
CUL2, GATA4, S100A13, GTF3C1, ENSG00000227775, SEC24C, ENSG00000253196, HSPA8, LEF1, SETD4, TRAPPC3, STAG3L4, RUSF1-DT, YWHAE, LTBR, ZNF232, RAD51D, TCF25, RPL37A-DT, GABARAP, DXO, ZNF337-AS1, LOC105369736, AC007780.1, PHF20L1,
FSCN2, MRPL21, MCCC1, ZFAND5, MRAS, KIF14, AP000781.1, PFN1, DENND6A-DT, AL590787.1, LSAMP, ST6GALNAC6, ADAP2, RPL36A, GOLGA7B, PET100, ZFP82, RBM17, GTF2H4, COMTD1, SEC22B, MRPL54, RASSF8-AS1, LSM5, ENSG00000261717,
PLEKHG2, ZNF596, ITGAV, ZNF276, CRAT, RNF111, ENSG00000253582, RAB27A, ENSG00000253330, CLK1, ENSG00000279140, MARVELD2, SCAMP3, LTBP4, ULK1, WDR45B, TM2D3, CFAP61, LRCOL1, IL6R, TBC1D19, GMNC, TTR, ENSG00000258777, WASHC2FP,
MED16, IRX3, SLC13A3, FOXM1, FAM43A, PRKDC, SPA17, IGF2BP1, PRXL2B, PIAS3, YWHAZ, SNX2, UBAC2, MAP3K1, LMNB2, RPL27, SLC35C1, KRABD4, R3HCC1, ELAVL1, SLC45A3, MON2, LRP11, CNTRL, ZNF830,
DCUN1D4, NUCB2, USP37, NR6A1, GJC3, TMEM41B, LIN37, CAMKK1, LPIN1, HRC, NET1, RORC, ATP6V0C, CTIF, RCAN1, HLA-F-AS1, AC010336.2, RHNO1, MAPK8IP1, CASS4, ENSG00000158169, RFFL, GLT8D2, MIR3178, ACAT1,
RPH3AL, AC243571.2, CTDSP2, GRM1, ENSG00000225914, BORCS7, ENPP1, RPSA, ENDOV, AC012615.1, ABHD14A-ACY1, NR2F6, MBD4, ZNF280D, TRAM1, DOK6, CC2D1B, ENSG00000258665, DDX5, EFCAB7, IKZF4, AC025262.1, PARK7, TEX2, ATP1B1,
ZNF329, ARL2BP, ETV3, FHOD3, FGFRL1, LYSET, ZFP90, ENSG00000236773, NEURL2, SLC38A4, RABEP1, DNMT3A, ELAC2, AC126773.6, PPIB, CLYBL, TNFRSF10B, CDIP1, ZFP64, AC136698.1, SCARNA16, IER5L, NR2C2AP, AL451074.5, DPH5,
BFSP1, ENSG00000270775, KCNMB4, FOXK1, PRKAR1A, ENSG00000277524, USP36, ENSG00000249085, JUND, ENSG00000254233, CNPY4, TEAD4, CAPN1, ENSG00000233225, SKIDA1, ENSG00000269139, STX18-AS1, ZSCAN2, IL11RA, ENSG00000223768, SLC25A12, NIPSNAP2, PRDM11, TRIM26, LCA5L,
ZNF549, BLTP3B, MAP2K3, JMJD1C, ZNF816, ENSG00000275674, RSAD2, ACAA2, RPS4XP16, RNVU1-15, SLC17A9, CDH24, ZBTB34, ENSG00000258465, C6orf136, CBX3P2, ZNF213-AS1, OSBPL10, GSTM2, AC011510.1, UGCG, NUP37, ARHGEF17, EPHB3, DHRS7,
KIF3A, SGSM1, NUDT3, DDX42, PELO-AS1, OSGIN2, MRPS31, PSMB6, ZCCHC14, ENSG00000230438, EIF2AK1, ABCB4, LNCTAM34A, LMAN1, APOC3, ABHD14B, WWC2, ENSG00000272980, PCGF1, KLHL2, ZNF143, PSMB9, CASTOR2, RPGRIP1, PLA2G12A,
LRRC40, CHCT1, CPB2-AS1, EBI3, PHF7, ZNF638, UBE2D1, MBOAT7, TERF1, AREG, IBTK, RAB10, NR2C2, ACTR5, PCGF2, AC133919.1, SMYD5, ENSG00000258285, POMP, STX18, AC004854.2, SNORD104, USP46, ASF1A, MSH4,
SOX9-AS1, FAM47E, HAX1, ESR2, POLE3, DONSON, MAP2K4, CETN3-AS1, AL138767.1, SAXO2, MICA, RCCD1, SEC23A-AS1, ENSG00000257052, CD99, ITPRID2, MIR375, TNFSF13, NR1H2, BPHL, CD163L1, LOC100506474, POLR2H, CRLS1, HEATR5A-DT,
ABCF1, MRPL3, ENSG00000255139, ZFAND2A-DT, TYW1B, LSM10, CABP1-DT, TFIP11, ENSG00000244513, AL117332.1, IFFO2, DENND5A, TMEM161B-DT, PRKG1-AS1, SLC41A3-AS1, ENSG00000262583, LINC03100, SMARCA2, IFT70B, ENSG00000228816, MCM3AP-AS1, RPL8, MARS1, ADARB1, FBXO43,
ENSG00000273189, LOC124904917, HAMP, SLC35B3, CRELD2, ENSG00000105793, WASHC2C, ZNF8-ERVK3-1, PLEKHA8, USP14, YAE1-DT, SIPA1L3, DOCK6, SLC35B1, AL020996.1, AMDHD2, DNM1L, RNU2-17P, SEPTIN9, YTHDF2, ENSG00000225506, BANP, TMEM14B-DT, ZBTB7A, ENSG00000239969,
TMCO6, MRPL39, FBXO7, UQCC2, TRAPPC14, GFM2, SYBU, RNY4P10, AIFM2, ILF3-DT, PON3, ENSG00000261071, MOB1B, SERTAD2, AC073389.1, AC103724.3, CHCHD6, ENSG00000230201, COL9A2, MED15P9, GPR17, AGFG1, TPRG1L, FBXO15, MOGS,
SLC7A7, VSIG10, MIR3190, TSR1, ZBED6, ENSG00000264589, POR, ELOC, ARHGEF1, NPEPPS, ENSG00000256164, ANKRD40, ZNF891, AMD1, GYS1, GLRB, RANBP6, ALDH2, STK16, SNRNP27, ZIC2, RPL18, EEF1A1, SMARCAD1, MIER3,
AC092941.2, UFSP1, LIN28B, GGT7, YY1AP1, HMGA2, ENSG00000230955, MRPS17, HMGN1, RSL1D1, SLC35D1, CCDC77, MIEF1, CITED2, AC245014.1, TIGD1, MISFA, GLTPD2, PIGO-AS1, MET, SEPTIN7P9, MIR4309, PNMA8A, SCO1, THUMPD2,
RUVBL2, ZNF615, ZBTB8A, PSRC1, ENSG00000227589, SNORD42B, UBE3A, PDIA6, ENSG00000240790, CLP1, EIF2B5, UIMC1, CXXC1, FLT3LG, PDHB, FAM220A, QSER1, BIRC6, PWP2, NSL1, RN7SL521P, RNU4-2, ENSG00000228242, SNRK, CNTNAP5-DT,
PDPR, WASF1, KIF21A, LRP12, CAMK2G, TMED8, PRH1-PRR4, PSME4, ENSG00000264545, TCP11L1, TMED3, DDX10, MAP2K2, ERN1, ATF7, SCN8A, MEGF9, BCL7C, SPAG16, C1QTNF5, ISG15, MRPS10, FHIT, CCDC82, KATNBL1,
SMYD4, ENSG00000220347, USP24, ATP5PO, AC018690.1, RHOBTB3, FAM32A, LINC02980, SLC9A3-OT1, XPNPEP3, DCTN4, UBQLN1-AS1, TIMM10B, AASS, AL117335.1, LZTS2, CAP1, BEST3, PPM1M, ENSG00000258384, RRP8, ALYREF, RAD1, AC010761.5, FN1,
FAR2P3, ZNF554, CAP1P2, WDR47, AL139099.4, PWWP3A, ENSG00000230866, AC254629.1, CASP7, PLSCR1, COQ9, MGA, CIRSR, PER2, MRPL30, CCDC97, AC022509.3, SMIM19, ARHGEF7, MOV10L1, MCC, LDAH, CCDC86, ACE, ENSG00000280890,
PYM1, UHMK1, EEF1D, SLC39A8, HDAC4-AS1, ENSG00000180385, AL357127.1, AL136309.4, SLC1A4, NREPP1, SPRED2, AC010976.1, AC008592.2, MT2A, LOC100289230, PDLIM7, CIAO3, ATP1A1-AS1, ANXA2, USP9X, SETD5, ZNF346, AC005614.1, AC133552.5, JAK3,
ARHGAP32, NDUFV2-AS1, NEK9, MALSU1, AC133550.3, UBAP1, QTRT1, FUT8, MAPKAPK2, MNAT1, ALAS1, ZNF451, NDUFS6, ZNF691, RBM28, ZNF790, FBXL12, DAGLB, ENSG00000253666, POLR2C, IMMT, AL691403.2, LPIN2, MIR762HG, USP38,
TAF8, VKORC1L1, HEATR5B, ZNF684, UGGT2, LINC01586, SARNP, ADAT3, CMTM6, NR2F1, C17orf67, ENSG00000213904, NDUFAF5, DNAJC8, NR2F2-AS1, PSMA3, AVPI1, CT66, PLIN3, DHCR24, ANAPC11, ENSG00000279472, TAX1BP3, KDM5A, POU2AF3

Factor: ZNF48 (zinc finger protein 48)
